Organism: Homo sapiens
Source: Rat Genome Database disease ontology annotations
Evidence codes: IAGP association of genotype and phenotype

Genes annotated directly (1):
- RGS9BP (regulator of G protein signaling 9 binding protein): IAGP from ClinVar; IAGP from OMIM; IAGP from ClinVar PMID:25741868; 1 more

Disease: bradyopsia 2
A braydopsia that has material basis in homozygous mutation in the RGS9BP gene on chromosome 19q13.
Identifier: DOID:0070364
Synonyms: PERRS2; prolonged electroretinal response suppression-2; RGS9BP-RELATED DISORDERS
Parent terms: is a bradyopsia
